PMC4992865-srep31603-s5.xls-B 0-JUN JUN
Homo sapiens, Enrichr library Rummagene transcription factors

Study: PMC4992865
Set type: gene sets mined from supplementary tables of open-access papers
Resource: https://rummagene.com/

Genes (86):
- BORCS8 (BLOC-1 related complex subunit 8)
- CCNB1 (cyclin B1)
- CDCA8 (cell division cycle associated 8)
- CDK1 (cyclin dependent kinase 1)
- CDK4 (cyclin dependent kinase 4)
- CDKN1A (cyclin dependent kinase inhibitor 1A)
- CDKN1B (cyclin dependent kinase inhibitor 1B)
- CDKN2C (cyclin dependent kinase inhibitor 2C)
- CNOT7 (CCR4-NOT transcription complex subunit 7)
- COPS6 (COP9 signalosome subunit 6)
- COX17 (cytochrome c oxidase copper chaperone COX17)
- CREBBP (CREB binding lysine acetyltransferase)
- FAU (FAU ubiquitin like and ribosomal protein S30 fusion)
- FOXO4 (forkhead box O4)
- GADD45A (growth arrest and DNA damage inducible alpha)
- GADD45B (growth arrest and DNA damage inducible beta)
- GADD45G (growth arrest and DNA damage inducible gamma)
- H2AX (H2A.X variant histone)
- H4C1 (H4 clustered histone 1)
- H4C11 (H4 clustered histone 11)
- H4C12 (H4 clustered histone 12)
- H4C13 (H4 clustered histone 13)
- H4C14 (H4 clustered histone 14)
- H4C15 (H4 clustered histone 15)
- H4C16 (H4 histone 16)
- H4C2 (H4 clustered histone 2)
- H4C3 (H4 clustered histone 3)
- H4C4 (H4 clustered histone 4)
- H4C5 (H4 clustered histone 5)
- H4C6 (H4 clustered histone 6)
- H4C8 (H4 clustered histone 8)
- H4C9 (H4 clustered histone 9)
- HIF1A (hypoxia inducible factor 1 subunit alpha)
- HIF3A (hypoxia inducible factor 3 subunit alpha)
- JUN (Jun proto-oncogene, AP-1 transcription factor subunit)
- JUNB (JunB proto-oncogene, AP-1 transcription factor subunit)
- JUND (JunD proto-oncogene, AP-1 transcription factor subunit)
- KAT2B (lysine acetyltransferase 2B)
- KRTCAP2 (keratinocyte associated protein 2)
- MARK3 (microtubule affinity regulating kinase 3)
- MDM2 (MDM2 proto-oncogene)
- MYB (MYB proto-oncogene, transcription factor)
- MYBL1 (MYB proto-oncogene like 1)
- NDUFA6 (NADH:ubiquinone oxidoreductase subunit A6)
- NFKB2 (nuclear factor kappa B subunit 2)
- PAX5 (paired box 5)
- PHYHIP (phytanoyl-CoA 2-hydroxylase interacting protein)
- PIM1 (Pim-1 proto-oncogene, serine/threonine kinase)
- PLK1 (polo like kinase 1)
- PML (PML nuclear body scaffold)
- PRG2 (proteoglycan 2, pro eosinophil major basic protein)
- PRR7 (proline rich 7, synaptic)
- PSMD11 (proteasome 26S subunit, non-ATPase 11)
- RBBP4 (RB binding protein 4, chromatin remodeling factor)
- RIPK3 (receptor interacting serine/threonine kinase 3)
- RPL13 (ribosomal protein L13)
- RPL18 (ribosomal protein L18)
- RPL35A (ribosomal protein L35a)
- RPLP2 (ribosomal protein lateral stalk subunit P2)
- RPS10 (ribosomal protein S10)
- RPS13 (ribosomal protein S13)
- RPS16 (ribosomal protein S16)
- RPS18 (ribosomal protein S18)
- RPS19 (ribosomal protein S19)
- RPS24 (ribosomal protein S24)
- RPS27L (ribosomal protein S27 like)
- RPS7 (ribosomal protein S7)
- RXRA (retinoid X receptor alpha)
- SAT1 (spermidine/spermine N1-acetyltransferase 1)
- SET (SET nuclear proto-oncogene)
- SETDB1 (SET domain bifurcated histone lysine methyltransferase 1)
- SETSIP (SET like protein)
- SKAP1 (src kinase associated phosphoprotein 1)
- SNX6 (sorting nexin 6)
- SUMO2 (small ubiquitin like modifier 2)
- TEX11 (testis expressed 11)
- TPT1 (tumor protein, translationally-controlled 1)
- TPT1P8 (TPT1 pseudogene 8)
- TRAF1 (TNF receptor associated factor 1)
- TTR (transthyretin)
- UBC (ubiquitin C)
- UCHL1 (ubiquitin C-terminal hydrolase L1)
- UNC119 (unc-119 lipid binding chaperone)
- VCL (vinculin)
- VTA1 (vesicle trafficking 1)
- WDR89 (WD repeat domain 89)
